# NIHOVCAR3

Organism: Homo sapiens
Source: Harmonizome dataset DepMap CRISPR Gene Dependency
Set type: cell line
Association: gene-cell line associations by sensitivity of cell line to gene knockdown
Measurement: relative cell proliferation

Genes (1038):
ZNF875, CACNG7, ZNF568, LILRA1, RINL, MAP4K1, ZNF540, NLRP12, MX2, ZNF573, ZNF571, ZFP14, ZNF607, TARM1, ZBTB32, INPP4B, HSPB6, IFNL1, LGALS4, ARHGAP33, CCL3, KRTAP27-1, SYCN, ZNF461, PLEKHF1,
LGALS16, NDFIP1, ZNF569, ZDHHC13, ZNF527, ZNF570, ZNF81, EVI2B, LRRC31, VSTM1, FASTKD2, LRFN1, ZNF565, OMG, P4HA1, CLC, ZFP30, RASGRP4, ZNF846, ZNF829, LRRC36, NCCRP1, ASIC2, CCL11, ZNF420,
KIRREL2, ZNF793, RYR1, CCL23, HLA-DRB1, MINDY3, CMTM1, ICOS, BLVRB, APOL3, KCNH5, CD22, ANKRD27, SLC2A3, ZNF30, ZNF260, TEK, CCER2, MFAP3, GULP1, FXYD5, E2F5, U2AF1L4, TPPP2, ALDH3A2,
ZNF566, SLC13A1, AOAH, WTIP, HIPK4, CAPN12, XAGE5, TAS2R43, LILRA5, SIRT2, FBXO17, TIMM21, CACNG6, APLP1, WDR87, EVI2A, PLPPR1, IL36RN, GSTA5, ZNF792, LRRC70, FFAR1, FHL5, PAGE4, DNASE2B,
FAM184A, AADAT, ABCC2, PAX1, BDKRB1, ZNF439, LIN7A, BPIFB2, NRN1L, CYSLTR2, SGCD, C12orf75, CACNG8, PDE6C, ZNF382, VSTM2B, CD69, FHL2, SPANXN4, CD244, ECH1, SPRED3, IRAK4, DUS3L, NDST4,
GNA14, ZNF561, STAM2, GALNT3, GRK3, DPRX, SPRED2, HCST, NUDT19, RIT2, TYROBP, ARHGEF9, COPRS, RNASE12, CUTC, KCTD15, ZFP36, EFCAB5, NEIL2, LAIR2, BMAL1, DNER, ELOVL6, SLC6A4, IDNK,
SRARP, RNF180, BAX, ZBTB41, MYH4, TSTD2, RAD9B, SCARB2, PDZD9, IRGM, TEX36, ADAP2, MAP1LC3B2, LGALS13, ABCA6, FGF12, M6PR, IFNA10, PWWP3B, SLC7A9, OOSP2, CERS5, C3AR1, NPHS1, KCTD20,
SBSN, ACAP2, TLR6, MTERF1, ENTHD1, TTLL7, CRLF3, NHLRC3, ZNF780B, ZNF354A, ATP8A1, PRTFDC1, ACP7, CES3, PLAU, FXYD3, FBXL7, IFNGR1, F5, LGALS1, ALG10, SOBP, CEP89, ADAMTS6, NCALD,
CCNP, RLN2, PRODH2, FFAR2, ANKRD50, ATL1, C2orf78, WFDC10A, SEBOX, PIPOX, EFHC2, PIP4K2C, HSD3B2, LYVE1, DEFB1, SAMTOR, CFAP36, TSLIG3C, TIMD4, PUS7L, ZNF560, PARP8, TEX35, LOXHD1, MYO18B,
SLC30A6, APBB1IP, ZNF559, LRFN3, BMP5, UBE2U, OTUD6B, RBM44, SCGN, TMPO, AKNAD1, RGS7BP, IFT20, ZNF44, TAF7L, ZNF736, SERPINI1, HSF4, EDEM2, TAB3, SAXO6, MS4A3, WDR88, FSBP, RAB41,
ALKBH1, MBD3L1, HMOX2, HMGN5, C8orf74, HAVCR2, TMEFF1, GGN, RAVER2, LGALS14, GNGT1, PTGS1, TNFAIP6, TTYH1, MROH2B, HAPLN1, LSR, CLCA4, TTC9B, RARB, IGSF9, IQUB, PRICKLE1, FAM227B, FBXO27,
ATP2A1, SLC9A8, EXD2, HSPA12A, DPF1, DNAH9, NFKBIB, CUZD1, GPSM2, SLFN12L, AKAP10, GRAMD2B, SLC7A10, AKAP19, GSKIP, ACSM2A, CAPNS1, DEFB113, PLEKHG2, GLRA2, B3GNT9, ARHGAP19, DPP4, MTHFS, BPIFC,
NKIRAS1, PRDM7, APAF1, SYTL4, CTXN3, FSHR, RFTN2, DNTT, PUS10, PDP2, ZNF154, CCDC66, MYF6, ZNF18, CTRL, SST, PMS1, PIWIL3, HYAL4, AIG1, PTPRCAP, ZNF529, RASSF3, SLC13A2, TRH,
FAM131C, LCN8, UGT2B17, ALDH3A1, GOSR1, GOLM1, CTHRC1, HTR2C, MTA3, IFI44L, ITGAL, C17orf78, GLYATL3, COX7A1, ETV4, CLIP3, STKLD1, ZPLD1, MAGI3, PRSS22, ZNF790, PLAG1, COX7B2, MEP1A, DRICH1,
FNBP1L, NDRG2, ZNF436, GARRE1, KBTBD12, NT5DC3, CETN3, PRMT3, FPGT, DAO, MAEL, DDR2, DORIP1, MRAP2, FCER2, CCR4, CDK17, IRAK3, ADAMTS13, ANKRD46, KCNMB1, TMEM81, CCDC121, MDFI, PEPD,
MTUS2, LMCD1, RNF141, PTN, SYNRG, ARL13B, HR, FMNL3, LYPD6B, PAK4, ORMDL3, DDX50, UBE2D1, CCNE1, RNF122, KCNMB3, ACOT6, BBS2, C21orf91, UPK1A, DNAH7, CPLANE2, ZNF280D, SULT1C3, PAX8,
C16orf96, IL3, SLC35G5, ANKMY2, ZNF791, MS4A14, PDLIM2, USP44, CLUL1, CHST8, PKHD1, IMPG1, BEND7, GRIK2, LY6G5C, RNF128, LGI4, PDE4B, HMCN1, GLRA1, CYTH1, EDDM3A, TBC1D8, CRTC1, USH2A,
RGL4, HEXA, MORN5, S100P, FXYD1, UGT2B4, BAG1, BPGM, RIF1, SLC34A2, STX3, SYTL1, ALDH9A1, SP100, SGSM3, OMA1, YIF1A, PIAS3, ATP1B1, SLC12A6, PANK2, MCHR2, CHST9, CGA, GFOD2,
OFD1, REP15, DNAI3, AKAP4, ERLN, SPINT2, ATF7, ZDHHC1, ABCD3, ZDHHC4, PPFIBP2, MATCAP1, LUZP2, L3MBTL3, ZNF681, TMEM45A, KMT2B, LRRC34, FAM187B, DRC8, CIMAP3, SHOC1, ABCB1, CLIP1, XPNPEP3,
HAL, NPM2, NOSIP, C6orf89, LRRC4, RDH12, SCN1B, NFIB, TRABD2A, FAABTP, DCAF8L1, FCRL4, SCAMP2, ACADSB, IL2, DYRK1B, GRB14, SELE, SCGB2A1, FZR1, CATSPERH, ZNF121, FBXO9, ZNF619, GRAMD1A,
DCAF8L2, KIDINS220, CLCNKB, TNNI3K, TMEM134, HORMAD1, IHH, ZDHHC21, MYADM, RAD18, BTBD10, TDRD12, LILRB5, SARAF, CCDC73, RHEBL1, TMED5, CSPP1, CALCR, CSNK1G3, TCEAL9, RFX8, KLB, TAX1BP1, ZYG11A,
ZNF780A, TRMT11, SYNDIG1, SCGB2B2, NCR3LG1, ZNF814, SLC16A4, DUS2, NR1H3, PAX4, ASB11, TEX26, ADAMTS20, NANOGNB, FBXO42, RRAD, B2M, PRCP, NREP, PCDHA7, RGS11, DNAAF6, NF1, ARNT, ZC3H3,
MFAP4, CCDC38, CYP11A1, CFH, SLC16A12, TNP1, MORN2, RAB11FIP4, HNRNPH3, KRTDAP, SULT1C2, VPS13C, TENM1, ARHGEF17, FASTKD1, LSM14A, FBXW7, CD63, CABCOCO1, PREX2, MAP3K13, AMELX, SEC14L2, CEP290, SLITRK2,
IL18RAP, RASA1, ADAM30, ZNF737, IL15RA, SLC9A5, ZFP90, MYO5B, SAT1, TSPAN3, SLC28A3, IL21, PARP2, CYB5R2, TP53INP1, KLRC1, CRIP3, CYTIP, XPR1, LILRB2, MORN4, TAOK1, LDHC, TAAR6, DNAH6,
LEP, HGF, MNDA, SELENOV, CYP4F22, NLGN1, LHFPL4, TMC4, AGRP, NACAD, CCDC116, RBIS, ITCH, NDUFA7, ADAMTSL1, XRCC4, TGM4, AICDA, EBLN1, ACAD11, CPAP, AHNAK, PLAAT3, KRTAP5-5, GMFG,
FRY, IFNA5, PTGIS, ZBP1, LACC1, TLR3, CST4, ZKSCAN8, MYO18A, SRGN, CIITA, APOBEC3A, ANKRD12, RASD1, OPRPN, FYB2, FLRT3, CD82, CCR2, GSDMB, ELMOD1, CABLES1, CCNYL1, LRRC8C, XIRP2,
OTUB2, ATAD5, MS4A6A, ST3GAL5, DYDC1, GATAD1, IFIT1B, HLA-DPB1, RAB8B, IFT88, FAAP24, CLDN2, WDR47, LMNB1, ZNF564, ZNF177, ALKBH6, DLGAP4, ZNF286A, C11orf16, CDK14, CRYAB, GLB1L, BNIP3, UBD,
BTBD16, MOSPD1, MPDZ, IST1, RNASE13, SPTA1, ZNF776, CAMSAP1, COL5A1, GPR15, PIKFYVE, PIK3C2B, LARP4, SDHAF1, ZC3H14, IL37, EPYC, TMEM252, HS3ST2, PNPO, ZNF134, PARP11, NHLRC4, ODAM, MPHOSPH6,
PDE7A, NCR1, FGR, SEMA4F, ZNF99, PCYOX1, POC1B, HTR1E, COX19, RTL8B, PAAF1, KEL, FAM13A, RGN, NECTIN4, PTCHD4, SAMD9L, CLGN, KCNB1, PYDC1, MROH9, KIAA1671, JCHAIN, PLEKHA3, SEMA3A,
MYH10, ITGAX, TENT2, SLC30A9, APOBEC1, BIRC2, RDH16, ADIPOQ, RASSF9, TMED6, C9orf85, CSF1R, PACRGL, MEI4, PHAF1, ZBTB7C, CLCNKA, PSG11, KIF3B, PTPN4, EHBP1L1, ODF1, CCL14, KATNAL1, AEBP2,
ESD, TIMM17A, OC90, ETV2, POMGNT1, CDC42EP5, KCNJ15, STAC2, ATP4A, FOXRED2, MTIF3, ZNF157, MS4A1, ARPIN, SMIM15, SH3BP1, PROKR1, SYT1, PLCB3, PAIP2B, PSENEN, AHSG, ZNF547, EEF1AKMT1, ZP2,
SERTAD2, ELAVL4, PCDHGB3, CEL, OSBPL3, NAP1L2, SLC38A6, GABRA2, TAS2R1, UBP1, ZGLP1, ARHGAP29, PDE1A, TWF1, PPHLN1, KCNA2, CDC42BPG, ZNF383, GRM8, XPA, BBS4, HLA-DQB1, UGT2B28, MAGEB17, SCNN1B,
KRTAP4-9, CLCC1, HIBCH, ADAM29, MIX23, EHF, CCDC127, USP29, TBCCD1, FCGR2B, CACNA2D2, CDKL5, PCLAF, TAS2R30, MLLT6, MAPK9, HDAC9, STYX, ZMYM1, GPC2, SLC46A3, CTSG, CNTN1, ARMCX6, SLITRK1,
ANKRD45, TMEM132E, PPP3CA, FIG4, FBLN2, CHST15, ARNT2, GALM, AP1S2, SNTA1, DMKN, NOX5, MYO7B, LGI2, S1PR5, ABHD18, FSD2, APLNR, APC, LLGL1, PKN1, TMEM147, DBT, MBNL3, IL1RAPL2,
CAB39L, PARD6B, PLXDC2, CLEC12A, STAT2, NUAK1, LRRC19, CZIB, PLAGL1, PCDHGA9, SELENOK, FOXR2, IFIT1, MAG, MRGPRX3, KIF24, ZNF585A, SAMD7, MRPL11, CEP57L1, TPST2, CSPG5, INPP5F, PHOSPHO2, CD9,
ERI3, IRAK1BP1, IL2RA, DAPK2, SLC38A4, DLL3, CRISP2, ZNF440, CFDP1, FER, TEX12, DDAH2, ZFP28, TIGD3, ZNF587B, PTRH2, PPP2R5B, ABCA10, OTOA, NEMP2, N4BP2L2, BRPF1, SULT2A1, RFPL3, CDK5R1,
MTERF2, DRD5, SLC26A2, PATE1, MROH1, SPCS1, PPP1R42, MCAT, ATP7B, LRRN1, PRSS21, CRYBA1, SLC22A25, SMIM13, PAPPA2, SELL, FASTKD3, NIM1K, CWH43, TIMP1, CHST4, TEFM, FBLN7, DHX32, UGT2B15,
RIPPLY3, CYP4X1, TRIM34, RPS6KB2, SLC7A1, CCDC198, TLX3, KCNJ8, CAPSL, MSTN, GINM1, B3GALNT2, SLC35F5, MTERF3, SMCR8, CHST10, UBA6, FUBP1, KHDC1, RPS6KC1, DDX19B, HPN, ZNF552, NANP, IL38,
MOS, PPP1R14A, CST11, CD47, LBR, CDC42EP2, INIP, ASCL5, ZBED8L, CSN3, HLA-C, MAK, LRRTM1, MAOB, KIR3DL3, NECAB1, PLA2G7, SCGB2A2, ZNF112, AGBL1, SLC18B1, MIER1, KIAA0232, METTL27, DERA,
PITPNC1, KIAA1586, ACSM3, LMBR1L, CRIPT, ZNF555, CNTN6, CRP, TNPO1, ZNF214, SAMD13, EGR2, ZNF300, KCNA4, ARID1A, CYP4Z1, MYH13, SCGB1D1, CPD, MTF2, PYGO1, ZNF256, LRRC3, TRIM68, ZNF165,
PCDHGB1, MSMB, ARL14EP, RPL39L, ZNF708, BIRC6, IFT57, HDX, FAM222B, ARHGEF19, IMPG2, PCDH20, KIF16B, MCCC1, PFKFB3, FUCA2, PDPR, PPBP, IGSF6, VTN, L1TD1, SERPINB9, CSNK2A2, GFAP, SLC28A2,
CD2, MCF2L2, PRR27, NXPH1, DNAJC28, GAS2, SLC44A3, TFF1, SYNE4, SLC25A17, SWAP70, TRIM5, ELK4

Link: https://depmap.org/portal/cell_line/ACH-000001
